# WP229 Irinotecan Pathway

Organism: Homo sapiens
Source: miEAA, miRWalk Pathways mature

microRNAs (37):
- hsa-miR-519c-3p
- hsa-miR-197-3p
- hsa-let-7b-5p
- hsa-miR-27a-3p
- hsa-miR-339-5p
- hsa-miR-335-5p
- hsa-miR-520h
- hsa-miR-615-3p
- hsa-miR-125b-5p
- hsa-miR-33a-5p
- hsa-miR-1-3p
- hsa-miR-21-5p
- hsa-miR-23b-3p
- hsa-miR-18a-3p
- hsa-miR-124-3p
- hsa-miR-186-5p
- hsa-miR-26b-5p
- hsa-let-7a-5p
- hsa-miR-98-5p
- hsa-miR-328-3p
- hsa-miR-192-5p
- hsa-miR-10a-5p
- hsa-miR-134-5p
- hsa-miR-215-5p
- hsa-miR-148a-3p
- hsa-miR-27b-3p
- hsa-miR-16-5p
- hsa-miR-210-3p
- hsa-miR-135a-5p
- hsa-miR-92a-3p
- hsa-mir-328
- hsa-miR-106b-5p
- hsa-miR-7-5p
- hsa-miR-135b-5p
- hsa-miR-155-5p
- hsa-miR-9-5p
- hsa-miR-345-5p
